decreased mitotic DNA replication initiation
Schizosaccharomyces pombe, PomBase single-locus phenotype annotations

A cellular process phenotype observed in the vegetative growth phase of the life cycle in which the initiation of nuclear DNA replication is decreased. Initiation may be affected at one or more origins.

Identifier: FYPO:0004475
Synonyms: decreased DNA replication initiation during mitotic cell cycle; decreased DNA replication initiation during vegetative growth; reduced mitotic DNA replication initiation
Parent terms: is a abnormal mitotic DNA replication initiation

Genes whose perturbation gives this phenotype (1):
- cdc20 (DNA polymerase epsilon catalytic subunit Cdc20): cdc20-P7 (unknown, Not assayed or wild type, gel electrophoresis) PMID:9605404
